GO term: bile acid and bile salt transport
Species: Bos taurus
Database: Gene Ontology annotations
Description: The directed movement of bile acid and bile salts into, out of or within a cell, or between cells, by means of some agent such as a transporter or pore.
Identifier: GO:0015721
Parent terms: is a lipid transport; is a monocarboxylic acid transport; is a organic hydroxy compound transport
Child terms with annotated genes: canalicular bile acid transport (1)
Aspect: biological process
Evidence codes: IBA biological aspect of ancestor; IEA electronic annotation; ISS sequence or structural similarity

Genes annotated directly (3):
- ABCC11 (ATP binding cassette subfamily C member 11): involved in, IBA; IEA
- SLC51B (SLC51 subunit beta): involved in, IEA; ISS; IBA
- SLC51A (solute carrier family 51 member A): involved in, ISS; IBA; IEA

Genes annotated directly: involved in, IEA (4):
- ABCB11 (ATP binding cassette subfamily B member 11)
- ATP8B1 (ATPase phospholipid transporting 8B1)
- ABCC2 (ATP binding cassette subfamily C member 2)
- ABCD3 (ATP binding cassette subfamily D member 3)

Genes annotated directly: involved in, IBA (5):
- LOC540841 (solute carrier family 10 (sodium/bile acid cotransporter), member 6)
- SLC10A2 (solute carrier family 10 member 2)
- SLC10A3 (solute carrier family 10 member 3)
- SLC10A6 (solute carrier family 10 member 6)
- SLCO1C1 (solute carrier organic anion transporter family member 1C1)
